Gene set: vasculature
Species: Danio rerio
Database: FishEnrichr library Anatomy GeneRIF Predicted zscore
Set type: genes predicted for the term from their co-expression with genes already linked to it

Genes (37):
aqp1a.1, cdh5, lmo2, scarb2a, egfl7, mdka, rap1b, myo1cb, rock2a, cxcl12a, pak2a, dusp6, mafba, amotl2a, fhl1b, ahr2, cyp26b1, crip2, aldh1a2, etsrp, septin7b, tgfb1b, klf6a, ak2, fn1a,
cd2ap, frem1b, sox18, yap1, flt4, nrarpa, cemip2, wls, ehd1b, fzd2, acvrl1, zeb2a
